Organism: Gallus gallus
Source: Gene Ontology annotations
Aspect: biological process
Evidence codes: IBA biological aspect of ancestor; IEA electronic annotation

Genes annotated directly (2):
- BNIP3 (BCL2 interacting protein 3): involved in, IBA; IEA
- DNM1L (dynamin 1 like): involved in, IBA; IEA

Genes annotated directly: involved in, IEA (4):
- ATG3 (autophagy related 3)
- ERBB4 (erb-b2 receptor tyrosine kinase 4)
- PTPMT1 (protein tyrosine phosphatase, mitochondrial 1)
- VPS35 (VPS35 retromer complex component)

GO term: mitochondrial fragmentation involved in apoptotic process
The change in the morphology of the mitochondria in an apoptotic cell from a highly branched network to a fragmented vesicular form.
Identifier: GO:0043653
Parent terms: is a apoptotic mitochondrial changes
